Organism: Xenopus laevis
Source: Gene Ontology annotations
Aspect: biological process
Evidence codes: IEA electronic annotation

Genes annotated directly (2):
- srp9.L (signal recognition particle 9kDa L homeolog): acts upstream of or within, IEA
- srp9.S (signal recognition particle 9kDa S homeolog): acts upstream of or within, IEA

Further genes annotated to more specific terms (1):
shfl.L

GO term: negative regulation of translational elongation
Any process that stops, prevents, or reduces the frequency, rate or extent of translational elongation.
Identifier: GO:0045900
Synonyms: down regulation of translational elongation; down-regulation of translational elongation; downregulation of translational elongation
Parent terms: is a regulation of translational elongation; is a negative regulation of translation
Regulates: negatively regulates translational elongation
Child terms with annotated genes: negative regulation of translational frameshifting (1)
